Cell type: Epithelial cell, Soft palate
Species: Mus musculus
Database: CellMarker 2.0
Cell Ontology: CL:0000066
Papers: Runx2-Twist1 interaction coordinates cranial neural crest guidance of soft palate myogenesis. eLife 2021 (PMID 33482080)
Tissue: Soft palate
Condition: normal

Marker genes (1):
- Krt14 (keratin 14): experiment (PMID 33482080)
